Kinase: PDHK1
Species: Homo sapiens
Database: KEA3, The Kinase Library library
Content: substrates predicted from peptide-array kinase motifs

Predicted substrates (844):
AARS1, AATF, ABHD17C, ABI2, ABLIM1, ABLIM2, ACACA, ACACB, ACSL1, ACTN4, ADCY9, ADD1, ADD2, ADGRG2, ADGRL1, ADGRL2, AFDN, AGAP1, AHNAK, AHNAK2, AHSG, AICDA, AKAP5, AKR7A2, AKT2,
ALDH18A1, ALG9, ALPL, ALX1, ALYREF, AMER1, AMOT, AMOTL1, ANAPC1, ANK1, ANK2, ANK3, ANKIB1, ANKS1A, ANLN, ANO1, ANXA11, ANXA2, ANXA6, AP4E1, APC, APC2, APEX2, AQP5, ARAF,
ARFGAP1, ARFGAP2, ARFGEF1, ARFGEF3, ARHGAP11A, ARHGAP21, ARHGAP29, ARHGAP30, ARHGAP32, ARHGAP45, ARHGAP6, ARHGAP9, ARHGEF11, ARHGEF17, ARHGEF3, ARHGEF7, ARID3A, ARIH1, ARL6IP6, ASCC3, ATAD2B, ATAD5, ATG16L1, ATG16L2, ATG4B,
ATOSB, ATP13A3, ATP2A2, ATP2B1, ATP2B2, ATP2B4, ATP5F1A, ATP5MF, ATP8B1, ATXN1L, AXL, AZI2, BAG3, BAG6, BAIAP2, BAIAP2L2, BAP1, BAX, BAZ2A, BEND3, BIN2, BIRC2, BIVM-ERCC5, BLM, BLNK,
BLOC1S5, BPTF, BRCA1, BRCA2, BTLA, C2CD3, CA13, CABLES2, CACNB1, CACNB2, CALCOCO2, CAMK1D, CAMK2D, CAMK4, CAMKK2, CAMSAP3, CAPN1, CAPZB, CARS1, CASP2, CASP8, CASP9, CAST, CBARP, CBFA2T2,
CBL, CBX5, CCAR2, CCDC50, CCDC77, CCDC85A, CCDC86, CCDC88A, CCDC88B, CCM2, CCM2L, CCT5, CD1C, CD79A, CDC25B, CDC26, CDC27, CDC42EP4, CDH17, CDK11A, CDK11B, CDK17, CDK18, CDK5RAP3, CDT1,
CEBPB, CENPA, CENPC, CENPI, CEP152, CEP162, CEP170, CEP170B, CEP43, CEP97, CFLAR, CFTR, CHAMP1, CHCHD3, CHD1, CHD4, CHD7, CHGB, CHID1, CIRBP, CIZ1, CKS2, CLASP1, CLASP2, CLDN18,
CLDN3, CLIC5, CLINT1, CNKSR1, CNKSR2, CNNM4, CNOT12, CNTROB, COBL, COIL, COL17A1, COP1, CPD, CPOX, CPS1, CRACDL, CRAMP1, CRTC1, CRTC2, CRTC3, CS, CSTF2, CYLD, CYTIP, DAB2,
DAP3, DBNL, DCX, DDR2, DDX39A, DDX41, DDX42, DENND2D, DENND4B, DENND4C, DENND5B, DEPDC1B, DGKD, DIAPH3, DICER1, DIDO1, DIP2B, DLC1, DMWD, DNAJA3, DNAJC21, DNAJC25, DNPH1, DOCK10, DOCK7,
DOCK9, DOK1, DOK2, DPF2, DPYSL2, DSP, DST, DVL3, EEF2K, EFNB3, EGFR, EIF3A, EIF4B, EIF4ENIF1, EIF6, ELAVL1, ELFN1, ELL2, EMC4, EML4, ENAH, ENTR1, ENTREP3, ENY2, EPC2,
EPHB4, EPS15L1, EPS8L1, EPS8L2, ERBB2, ERBB3, ERBB4, ERCC5, ESCO2, ETS2, ETV1, ETV5, EXPH5, FAF1, FAM111B, FAM117B, FAM124A, FAM13A, FAM171B, FAM53C, FARP2, FASN, FAT1, FBXW7, FCHO2,
FERMT1, FGA, FGD6, FHIP1B, FLNC, FNIP1, FNIP2, FOXA1, FOXA3, FOXK1, FOXK2, FOXO1, FOXO3, FRMD6, FRMD8, FRS2, FYB1, FYRD1, GAB2, GAK, GALE, GCH1, GGA2, GIGYF2, GLIS2,
GLUD1, GMFG, GOLGA2, GOLGA3, GORASP1, GORASP2, GP1BA, GP1BB, GPRIN1, GPSM1, GSPT1, GYS1, GZF1, HASPIN, HAUS6, HCLS1, HDAC6, HDLBP, HECW2, HELB, HIVEP2, HJURP, HMGB1, HMGB2, HNRNPA0,
HNRNPA2B1, HNRNPA3, HNRNPF, HNRNPH3, HNRNPK, HNRNPM, HOOK3, HS1BP3, HSPB1, HTATSF1, HUWE1, HYCC1, IBTK, ILF3, INF2, INPP5D, INSR, IPO8, IQGAP2, IQSEC1, IQSEC2, IRF5, IRF7, IRS1, IRX4,
ISCA2, ITGA2B, ITPR3, ITPRID2, JADE3, JAK1, JMJD1C, JPT1, KALRN, KAT7, KDM2B, KDM4A, KDM5B, KHSRP, KIAA0319, KIDINS220, KIF11, KIF1C, KIF20B, KIF26A, KIF2A, KLC4, KLF13, KNL1, KRTCAP3,
LARP1, LAT, LAT2, LATS1, LBR, LCAT, LCK, LCP1, LCP2, LIMCH1, LIMK1, LLGL2, LMNA, LMO7, LOC102724594, LONP1, LRFN1, LRRFIP1, LRRK2, LSG1, LTB4R, LURAP1, LUZP1, LYST, MACC1,
MACF1, MAGED2, MALL, MALT1, MAP1A, MAP1B, MAP3K11, MAP3K20, MAP3K4, MAP3K5, MAP7, MAPT, MARCHF7, MAST2, MAST3, MAST4, MASTL, MATR3, MBNL1, MBNL2, MBP, MCM3AP, MCM5, MECP2, MED1,
MEX3A, MGA, MLEC, MLX, MOB1B, MON2, MPL, MPP1, MRPS33, MSANTD4, MTCL1, MTF2, MUC1, MXD1, MYCBP2, MYCT1, MYH7, MYO18A, MYOM2, N4BP3, NAA30, NAGK, NCOA2, NCOA3, NCOA5,
NCOA7, NCOR2, NDRG3, NEB, NECTIN4, NEDD1, NEK1, NES, NFATC4, NFIC, NFKBIA, NFKBIB, NHEJ1, NHSL1, NHSL3, NIBAN2, NID2, NOP14, NOP58, NOS1AP, NPM1, NR3C2, NSD1, NSD2, NSFL1C,
NT5C3A, NUCB2, NUCLEOLIN, NUMA1, NUP133, OAS2, OPHN1, OSBPL5, OSBPL9, OSTF1, OTUD7B, P2RX3, PABIR2, PABPC1, PABPC4, PALD1, PALM2AKAP2, PARD3, PARD6A, PARVA, PARVB, PASK, PAWR, PCLO, PCNT,
PDCD4, PDE3B, PDE4B, PDGFRA, PDHA1, PDHA2, PEAK1, PELP1, PER1, PGAM1, PGAM2, PGAM5, PGAP6, PGK1, PGK2, PGLS, PGRMC1, PGRMC2, PHF14, PHGDH, PHLDB1, PHLDB2, PHLPP1, PICALM, PICK1,
PIEZO1, PIK3C2B, PIK3R4, PIKFYVE, PITPNM2, PKM, PKN1, PLA2G4A, PLCD1, PLCH2, PLEC, PLEKHA7, PLEKHG1, PLEKHO2, PLG, PLK1, PLK4, PLXNA2, PLXNA4, PNPLA2, POLR1A, PPFIA3, PPFIBP2, PPID, PPM1H,
PPM1K, PPP1R12A, PPP1R12B, PPP1R13L, PREX1, PRKCA, PRKCB, PRKCZ, PRKD2, PRKDC, PRMT3, PROSER2, PRPF4, PRPF40A, PRR12, PRR15, PRRC2B, PRRG1, PRRT3, PRRT4, PRUNE2, PSAT1, PSD4, PSEN2, PTGER4,
PTK2, PTPN1, PTPN11, PTPN21, PTPN6, PTPRN2, PUM1, PWWP2B, PXN, R3HDM1, R3HDM2, RAB11FIP5, RAB44, RABEP1, RAI14, RALGPS2, RANBP2, RAPGEF2, RASAL2, RB1CC1, RBBP6, RBBP8, RBBP8NL, RBL2, RBM14,
RBM17, RBM22, RBM5, RBM6, RBMX, RBMXL1, RBMY1A1, RBMY1C, RBMY1D, RBMY1E, RC3H1, RC3H2, RCC2, RELCH, REM1, RER1, REV3L, RFC1, RFC3, RFX5, RGS16, RHEX, RICTOR, RIF1, RIN1,
RIN2, RING1, RIOK2, RIPK3, RIPOR1, RIPOR2, RNF34, RPL11, RPL23, RPL24, RPL3, RPS6KA3, RRAGC, RREB1, RRP15, RTKN, RTTN, RUBCN, SACK1F, SACK1H, SAMD4A, SAMHD1, SASH1, SAXO6, SCN7A,
SCRIB, SDCBP, SDCBP2, SDK2, SEC16A, SEC23B, SEC31A, SEMA4B, SEMA6A, SENP3, SEPTIN6, SEPTIN8, SERPINB9, SF3A3, SF3B1, SGO1, SH2D3A, SH2D4B, SH3BP1, SH3BP2, SH3GL1, SH3KBP1, SH3PXD2B, SHANK3, SHB,
SHE, SHF, SHROOM2, SHROOM3, SIGIRR, SIK3, SIPA1L1, SIPA1L2, SIPA1L3, SKAP2, SLAIN2, SLC12A6, SLC19A1, SLC1A5, SLC25A24, SLC41A2, SLC4A1, SLC4A1AP, SLC4A2, SLC6A15, SLC7A2, SMARCA4, SMCHD1, SMPD3, SMURF1,
SNAPC4, SNRPD1, SNTA1, SNTB2, SNX14, SNX29, SORBS3, SOS1, SPECC1, SPR, SPTAN1, SPTLC2, SQSTM1, SRFBP1, SRGAP2, SRRM2, SRSF11, SRSF8, SRXN1, SSRP1, STARD13, STARD8, STAT5A, STON2, STRA6,
STRADA, STX10, SUGP2, SYNM, SYNRG, SYTL4, TAF15, TANC1, TAOK2, TARBP2, TARDBP, TASOR2, TBC1D10B, TBC1D24, TBC1D5, TCF20, TDRD7, TGFB1I1, THBS1, TIAM1, TJP1, TLK1, TLN1, TMA16, TMBIM1,
TMC6, TMEM200A, TMEM209, TNFAIP3, TNRC6B, TNS1, TOM1, TOP2B, TP53, TPD52L2, TRA2A, TRAF4, TRIM37, TRIM9, TRIO, TRIP10, TRIP12, TRIP4, TRMT9B, TROAP, TRPA1, TRPM4, TSC1, TSC2, TSTD1,
TTBK2, TTC7B, TTK, TTN, TTYH3, TUBA1A, TUBA1B, TUBG1, TUSC2, TXLNA, TXN, U2AF1, U2AF1L4, UBA1, UBAP2, UBE2O, UBL7, UBN1, UGDH, UGP2, ULK1, UNC5B, UPF3B, USP25, USP5,
VAV3, VCL, VIM, VPS13C, VPS13D, VPS18, VPS26B, VTN, WASHC2A, WASHC2C, WDR20, WDR59, WDR62, WIPF2, WNK4, XPNPEP1, XRCC6, XRN2, YARS1, YEATS2, YTHDF1, YTHDF3, YY1, YY2, ZBTB21,
ZBTB7A, ZC3H13, ZC3HAV1, ZDHHC14, ZDHHC18, ZDHHC5, ZFP36L2, ZFP42, ZFYVE28, ZNF106, ZNF280C, ZNF326, ZNF384, ZNF532, ZNF556, ZNF682, ZNF800, ZNRF1, ZRANB2
